Organism: Homo sapiens
Source: miEAA, miRPathDB GO Molecular function mature

microRNAs (9):
hsa-miR-203a-3p hsa-miR-140-5p hsa-miR-152-3p hsa-miR-29c-3p hsa-miR-145-5p hsa-miR-583 hsa-miR-143-3p hsa-miR-625-3p hsa-miR-6740-5p

microRNA set: insulin-like growth factor I binding
